# positive regulation of sodium ion transport

Organism: Canis lupus familiaris
Source: Gene Ontology annotations
Aspect: biological process
Evidence codes: IBA biological aspect of ancestor; IEA electronic annotation

Any process that increases the frequency, rate or extent of the directed movement of sodium ions (Na+) into, out of or within a cell, or between cells, by means of some agent such as a transporter or pore.

Genes annotated directly (1):
- PRSS8 (serine protease 8): involved in, IBA; IEA

Genes annotated directly: involved in, IEA (4):
SCN3B, SCN2B, AHCYL1, SCN5A

Further genes annotated to more specific terms (10):
ATP1B1 FXYD4 FXYD2 FXYD6 A0A8I3Q152 A0A8I3MJK1 FXYD1 FXYD7 FXYD3 SCN1B

Identifier: GO:0010765
Parent terms: is a regulation of sodium ion transport; is a positive regulation of monoatomic ion transport
Regulates: positively regulates sodium ion transport
Child terms with annotated genes: positive regulation of sodium ion transmembrane transport (10)
